cytosol
Candidozyma auris, Gene Ontology annotations

The part of the cytoplasm that does not contain organelles but which does contain other particulate matter, such as protein complexes.

Identifier: GO:0005829
Parent terms: is a cellular anatomical structure; part of cytoplasm
Child terms with annotated genes: phosphopyruvate hydratase complex (1); 6-phosphofructokinase complex (2); 3-isopropylmalate dehydratase complex (2); Las1 complex (1); sulfurtransferase complex (2)
Aspect: cellular component
Evidence codes: IEA electronic annotation

Genes annotated directly: located in, IEA (17):
B9J08_005081 B9J08_003611 B9J08_002341 B9J08_004578 B9J08_001911 B9J08_001266 B9J08_001453 B9J08_000102 B9J08_000692 B9J08_003442 B9J08_000404 B9J08_002083 B9J08_003421 B9J08_004028 B9J08_001463 B9J08_002047 B9J08_002422

Further genes annotated to more specific terms (8):
- B9J08_002644
- B9J08_002952
- B9J08_003293
- B9J08_004781
- CJI97_000275
- CJI97_004371
- CJI97_004671
- CJI97_005012
